Organism: Bos taurus
Source: Gene Ontology annotations
Aspect: molecular function
Evidence codes: IBA biological aspect of ancestor; IEA electronic annotation

Genes annotated directly (2):
- IL6R: enables, IBA
- IL6ST (interleukin 6 cytokine family signal transducer): contributes to, IEA

GO term: interleukin-11 receptor activity
Combining with interleukin-11 and transmitting the signal from one side of the membrane to the other to initiate a change in cell activity.
Identifier: GO:0004921
Synonyms: IL-11 receptor activity; IL-11R
Parent terms: is a cytokine receptor activity
